Therapeutic Target Database, clinical trial target

Drugs by highest clinical status
Clinical trial: dequalinium (blocker (channel blocker))
Investigative: UCL1684 (blocker (channel blocker)); UCL1848 (blocker (channel blocker)); apamin (blocker (channel blocker)); EBIO (activator); [14C]TEA (blocker (channel blocker))

Function: Forms a voltage-independent potassium channel activated by intracellular calcium. Activation is followed by membrane hyperpolarization. Thought to regulate neuronal excitability by contributing to the slow component of synaptic afterhyperpolarization. The channel is blocked by apamin (By similarity).
Class: Voltage-gated ion channel
Synonyms: Small conductance calcium-activated potassium channel protein 1; SKCa1; SKCa 1; SK1; SK; KCa2.1
Gene: KCNN1
Target: Calcium-activated potassium channel KCa2.1 (KCNN1)
